Organism: Homo sapiens
Source: Harmonizome dataset GWAS Catalog SNP-Phenotype Associations
Set type: phenotype
Association: gene-phenotype associations by manual GWAS curation
Measurement: genetic association by data aggregation from genome-wide association and other genetic association studies

Genes (12):
PRKN, LOC100294145, CSMD1, GPC6, PFKP, STOX1, LOC101929352, RAB40C, PIGQ, MYH14, ARL8B, EYS

Gene list: Disc degeneration (lumbar)
Link: https://www.ebi.ac.uk/gwas/search?query=Disc degeneration (lumbar)
